Organism: Homo sapiens
Source: singleCellBase
Tissue: Nose

Markers, PMID 33361824 (4):
ASCL3 CFTR FOXI1 FOXI2

Cell type: Leukocytes, Nose
Papers: Hypertension delays viral clearance and exacerbates airway hyperinflammation in patients with COVID-20
